# Radiation Injuries

Organism: Mus musculus
Source: Rat Genome Database disease ontology annotations
Evidence codes: IEP expression pattern; ISO sequence orthology

Harmful effects of non-experimental exposure to ionizing or non-ionizing radiation in VERTEBRATES.

Genes annotated directly (8):
- Tgfbr2 (transforming growth factor, beta receptor II): ISO PMID:12957270
- Gpx3 (glutathione peroxidase 3): treatment, ISO PMID:20105084
- Mir122 (microRNA 122): ISO from CTD PMID:32422326
- Il1a (interleukin 1 alpha): ISO PMID:7938676
- Csf2 (colony stimulating factor 2 (granulocyte-macrophage)): IEP PMID:7662961
- Hif1a (hypoxia inducible factor 1, alpha subunit): treatment, ISO PMID:17340073
- Bdnf (brain derived neurotrophic factor): treatment, ISO PMID:24333433
- Sod2 (superoxide dismutase 2, mitochondrial): ISO from CTD PMID:16540396

Further genes annotated to more specific terms (81):
- Zp3r (zona pellucida 3 receptor)
- Hbegf (heparin-binding EGF-like growth factor)
- Cxcl15 (C-X-C motif chemokine ligand 15)
- Mlycd (malonyl-CoA decarboxylase)
- Igf2 (insulin-like growth factor 2)
- Bche (butyrylcholinesterase)
- Hbb-b1 (hemoglobin, beta adult major chain)
- Smad3 (SMAD family member 3)
- Serpine1 (serine (or cysteine) peptidase inhibitor, clade E, member 1)
- Il10 (interleukin 10)
- Nrg1 (neuregulin 1)
- Fto (FTO alpha-ketoglutarate dependent dioxygenase)
- Hmox1 (heme oxygenase 1)
- Nos1 (nitric oxide synthase 1, neuronal)
- Mir208a (microRNA 208a)
- Ptgs1 (prostaglandin-endoperoxide synthase 1)
- Mif (macrophage migration inhibitory factor (glycosylation-inhibiting factor))
- Prkaa2 (protein kinase, AMP-activated, alpha 2 catalytic subunit)
- Nppb (natriuretic peptide type B)
- Acacb (acetyl-Coenzyme A carboxylase beta)
- Cebpa (CCAAT/enhancer binding protein alpha)
- Acvr2b (activin receptor IIB)
- Tnfrsf1a (tumor necrosis factor receptor superfamily, member 1a)
- Alox5 (arachidonate 5-lipoxygenase)
- Nos3 (nitric oxide synthase 3, endothelial cell)
- Mir143 (microRNA 143)
- Cblb (Cbl proto-oncogene b)
- Trp53 (transformation related protein 53)
- Mapk1 (mitogen-activated protein kinase 1)
- Sod1 (superoxide dismutase 1, soluble)
- Ccn2 (cellular communication network factor 2)
- Cpt1a (carnitine palmitoyltransferase 1a, liver)
- Tlr2 (toll-like receptor 2)
- Bmp2 (bone morphogenetic protein 2)
- Aif1 (allograft inflammatory factor 1)
- Nos2 (nitric oxide synthase 2, inducible)
- Pcna (proliferating cell nuclear antigen)
- Ifng (interferon gamma)
- Ccl2 (C-C motif chemokine ligand 2)
- Fas (Fas cell surface death receptor)
- Sftpd (surfactant associated protein D)
- Abcb1a (ATP-binding cassette, sub-family B member 1A)
- Bach1 (BTB and CNC homology 1, basic leucine zipper transcription factor 1)
- Grk2 (G protein-coupled receptor kinase 2)
- Agt (angiotensinogen)
- Fasl (Fas ligand)
- Ace (angiotensin I converting enzyme)
- Agtr2 (angiotensin II receptor, type 2)
- Casp8 (caspase 8)
- Tgfb1 (transforming growth factor, beta 1)
- Cat (catalase)
- Csf1 (colony stimulating factor 1 (macrophage))
- Ptgs2 (prostaglandin-endoperoxide synthase 2)
- Rarg (retinoic acid receptor, gamma)
- Rac1 (Rac family small GTPase 1)
- Il18 (interleukin 18)
- Sirt6 (sirtuin 6)
- Casp3 (caspase 3)
- Vtn (vitronectin)
- Pecam1 (platelet/endothelial cell adhesion molecule 1)
- Rnf10 (ring finger protein 10)
- Cd274 (CD274 antigen)
- Agtr1a (angiotensin II receptor, type 1a)
- Lcn2 (lipocalin 2)
- Cd247 (CD247 antigen)
- Ccl17 (C-C motif chemokine ligand 17)
- Ercc2 (excision repair cross-complementing rodent repair deficiency, complementation group 2)
- C3 (complement component 3)
- Atm (ataxia telangiectasia mutated)
- Eng (endoglin)
- Mettl14 (methyltransferase 14, N6-adenosine-methyltransferase subunit)
- Tnf (tumor necrosis factor)
- Il6 (interleukin 6)
- Il1b (interleukin 1 beta)
- Capn2 (calpain 2)
- Ccl22 (C-C motif chemokine ligand 22)
- Mapk3 (mitogen-activated protein kinase 3)
- Il13 (interleukin 13)
- C4bp (complement component 4 binding protein)
- Kcnn2 (potassium intermediate/small conductance calcium-activated channel, subfamily N, member 2)
- Casp9 (caspase 9)

Identifier: DOID:9000111
Synonyms: Radiation-induced nausea and vomiting; Radiation Injury; Radiation Sickness; Radiation Syndrome
Parent terms: is a Wounds and Injuries
Child terms with annotated genes: Radiation-Induced Neoplasms (2); Experimental Radiation Injuries (28); Cardiotoxicity (37); Radiation Nephropathy (3); radiation-induced lung injury (23)
